LINC03042 (Homo sapiens): relations recorded in MSigDB transcription factor motif sets

LINC03042 has its expression controlled by BACH2; JUN; LEF1; TCF4.